Organism: Mus musculus
Source: DIANA-TarBase v9

Targets supported by HITS-CLIP (6):
- Ormdl3 (ORM1-like 3 (S. cerevisiae))
- 0610030E20Rik (RIKEN cDNA 0610030E20 gene)
- Tubb5 (tubulin, beta 5 class I)
- Prkdc (protein kinase, DNA activated, catalytic polypeptide)
- Ggnbp2 (gametogenetin binding protein 2)
- Msn (moesin)

microRNA: mmu-miR-7681-3p
